# Hmgb3

Organism: Mus musculus
Source: miEAA, NPInter mature

microRNAs (7):
mmu-miR-1897-3p, mmu-miR-28a-3p, mmu-miR-33-3p, mmu-miR-335-3p, mmu-miR-432, mmu-miR-511-5p, mmu-miR-708-3p
